Organism: Homo sapiens
Source: ChEA3 tissue library, circulatory
Content: genes co-expressed with the factor in samples of this tissue

Co-expressed genes (300):
RP11-408A13.2, RP11-440D17.5, ZC3H12C, IFIT5, BLZF1, SAMD9, ZNFX1, CFAP43, UTP25, SLFN5, PPP3CC, RP1-102E24.6, DCLRE1CP1, SLC8A2, DRC11L, IFNA21, RRH, STC1, HSD17B3, OR4D1, SMTNL1, IFIT3, NT5E, IFIT1, SQSTM1,
TLK2, FIP1L1, CMPK2, AC079325.5, IFIT2, RSAD2, GAL3ST2, EPSTI1, ETV7, ADO, DNAJC25, SMIM23, TEX2, RP11-112L18.1, SPATS2L, ERN1, MX2, NDUFA5P8, DRICH1, RIGI, IFI6, MC5R, MX1, LLNLR-304A6.2, HELZ2,
JADE2, RAB3GAP1, FER1L6, LRRC15, SP110, RP11-814E24.3, ARL14, MIA-RAB4B, RTP4, SLC10A5, AC141586.5, TEKT1, UBXN8, HERC6, PYY, RP11-11A9.1, SLC35G2, RP11-453E17.3, SOX30, LY6G6C, ATE1OSP, ISG15, RP11-476C8.2, PABPC1L2B, HPX,
RP11-27I1.4, TECTA, HSFY3P, COG3, RP11-1348G14.6, RP11-64D22.5, RP11-266K4.1, FAM194C, SRMS, NECAP1, RNF6, NHLH1, IFITM1, OPTN, OR7E115P, FUT7, DASS-161H22.6, DHX58, RIOK3, DKK4, AL022397.1, ACR, RP11-393B14.2, ATP2B3, OAS3,
IL24, HERC5, NLRP9, CPO, SLC6A13, AP4E1, OAS2, STX1A, MED28P3, OR52E8, TRIM60P19, RP11-1277A3.2, BMS1P4, FAF2, MAP2K4, IFIH1, HSD3B2, ANO7L1, FBXO39, TIMM8AP1, FBXW8, RASSF8, AC005255.3, RP11-1319K7.1, RP11-195E2.2,
DDX60L, HDAC9, CTRB1, RP11-235D19.4, GJB5, SLC22A4, USP36, FAM216A, SNAPC1, TRIM14, PRDM10, CTD-2195M15.1, AC009237.11, UGT3A2, NPR3, BRAP, ANKLE2, IFNA20P, ALG2, TDRD7, CTRB2, LYG2, LY6E, ZNF425, ATF4,
AC090094.1, KCMF1, RP11-113K21.3, MAJIN, RP11-287D1.3, ZNF311, CTC-370J7.1, PIGCP1, N4BP1, OASL, USP18, GAL3ST1, PRKAA1, GTF2IP23, DDX60, TEKT5, PTCD2P1, IL36RN, RP4-631H13.6, OTOP2, DTX3L, GJB4, CITED2, SLC5A11, PLAC8L1,
EFCAB8, MCFD2, KRTAP19-5, AC017079.3, CRMP1, FERRY3, POLR3D, AP3S2, CTC-471F3.5, VTCN1, CYP21A1P, SLC25A28, TRPM1, HSPA9, CHMP5, RP4-713B5.2, VWA3A, PTX3, FAM217A, SCFD1, PANX1, GOLGA5, EVC2, DDIT4L, FAM218A,
KRCC1, PARP9, FOSL1, OR10J3, CEACAM20, SHFL, GOLGA1, DORIP1, SLC39A6, TIGD4, OAS1, NUB1, SUPT20H, CTC-224D3.1, RP11-511H9.3, TMEM39A, OR10J9P, RRN3, RPL13AP5, RP4-641G12.3, FAP, TRIM64B, IRF7, TMSB4XP6, RP11-17P16.2,
FST, SLC15A3, MAP9, CYP2T3P, UNC93B1, KIFC3, YAE1, CCDC136, ZKSCAN7, WDR35, AC073135.8, CICP6, RP11-397J20.1, HMGN1P30, IFNA22P, RP11-562I5.2, RP11-488L18.6, PATL1, NANOGP7, BLTP3B, MAP4K3, PNPT1, TXNRD1, STOML1, CXCL6,
IMPACT, ZRSR2P1, M1AP, BNIP3P11, MZT1P2, DNAJC1, MICAL2, PPM1AP1, SP140L, RP4-675G8.3, HSD11B1, AC016831.6, SUPT6H, CMTR1, RP11-466G12.3, MTND6P24, FNDC8, BCAN, NRIP1, SH2D4B, RNMT, LACC1, CLDN12, ELOVL4, NOC3L,
RP13-279N23.2, CFAP276, SLC7A2, RP11-338O1.3, RP11-98F19.1, MATN1, IFNA8, C7orf25, EXOC1, TRIM6, SSU72P6, SPTLC1, AC009518.3, DCC, SERINC4, OR2K2, LRRC3C, TXNRD3, SNX24, SCG5, ODC1, VPS37A, LPAR1, RP11-804F13.2, ITGB1P1

Transcription factor: DMRTC2 (DMRT like family C2)
